Organism: Homo sapiens
Source: Probes & Drugs

Targets (10):
- CHRNG (cholinergic receptor nicotinic gamma subunit): antagonist; drug target
- CHRNA2 (cholinergic receptor nicotinic alpha 2 subunit): antagonist
- CHRNA1 (cholinergic receptor nicotinic alpha 1 subunit): antagonist; drug target
- AGTR1 (angiotensin II receptor type 1): biochemical pActivity 5.92
- CHRNB1 (cholinergic receptor nicotinic beta 1 subunit): antagonist; drug target
- CHRND (cholinergic receptor nicotinic delta subunit): antagonist; drug target
- CHRM2 (cholinergic receptor muscarinic 2): antagonist
- HTR3A (5-hydroxytryptamine receptor 3A): antagonist
- KCNH2 (potassium voltage-gated channel subfamily H member 2): biochemical pActivity 5.97
- CHRNE (cholinergic receptor nicotinic epsilon subunit): antagonist; drug target

Compound: ROCURONIUM
